Organism: Macaca mulatta
Source: Gene Ontology annotations
Aspect: biological process
Evidence codes: IBA biological aspect of ancestor; IEA electronic annotation

Genes annotated directly (2):
- CD74 (CD74 molecule): involved in, IEA; IBA
- WDFY4 (WDFY family member 4): involved in, IBA

Genes annotated directly: involved in, IEA (45):
- A0A5F8A6E2
- A0A5F8AGU7
- drb1
- HLA-DQA1 (major histocompatibility complex, class II, DQ alpha 1-like)
- LOC100426197 (class I histocompatibility antigen, Gogo-B*0101 alpha chain)
- LOC100428435 (HLA class II histocompatibility antigen, DRB1-3 chain)
- LOC100429241 (HLA class II histocompatibility antigen, DQ beta 1 chain-like)
- LOC106995452 (saoe class I histocompatibility antigen, A alpha chain-like)
- LOC106996081 (patr class I histocompatibility antigen, A-126 alpha chain-like)
- LOC106996676 (HLA class I histocompatibility antigen, B-46 alpha chain-like)
- LOC114669810 (HLA class II histocompatibility antigen, DP alpha 1 chain)
- LOC694372 (class I histocompatibility antigen, Gogo-B*0103 alpha chain-like)
- LOC705588 (HLA class II histocompatibility antigen, DRB1-4 beta chain-like)
- LOC714964 (HLA class I histocompatibility antigen, B-67 alpha chain-like)
- LOC715737 (HLA class I histocompatibility antigen, A-11 alpha chain)
- LOC719702 (HLA class I histocompatibility antigen, B-46 alpha chain-like)
- LOC720309 (class I histocompatibility antigen, Gogo-B*0101 alpha chain-like)
- LOC720351 (HLA class I histocompatibility antigen, B-27 alpha chain-like)
- LOC721575 (HLA class I histocompatibility antigen, B-39 alpha chain)
- LOC722711 (popy class I histocompatibility antigen, alpha chain E)
- MAMU-A (major histocompatibility complex, class I, A)
- MAMU-A3 (major histocompatibility complex, class I, A)
- MAMU-B (MHC class I antigen)
- MAMU-B18 (major histocompatibility complex, class I, B)
- MAMU-DMA (major histocompatibility complex, class II, DM alpha)
- MAMU-DOA (major histocompatibility complex, class II, DO alpha)
- MAMU-DOB (major histocompatibility complex, class II, DO beta)
- MAMU-DPA (major histocompatibility complex, class II, DP alpha)
- Mamu-DPA1
- MAMU-DQA1 (major histocompatibility complex, class II, DQ alpha 1)
- MAMU-DQB1 (major histocompatibility complex, class II, DQ beta 1)
- MAMU-DRA (major histocompatibility complex, class II, DR alpha)
- MAMU-DRB1 (MHC class II antigen, Mamu-DRB1)
- MAMU-E (major histocompatibility complex, class I, E)
- MAMU-I (major histocompatibility complex, class I, I)
- RAB10 (RAB10, member RAS oncogene family)
- RAB33A (RAB33A, member RAS oncogene family)
- RAB34 (RAB34, member RAS oncogene family)
- RAB35 (RAB35, member RAS oncogene family)
- RAB3B (RAB3B, member RAS oncogene family)
- RAB3C (RAB3C, member RAS oncogene family)
- RAB4A (RAB4A, member RAS oncogene family)
- RAB5B (RAB5B, member RAS oncogene family)
- RAB6A (RAB6A, member RAS oncogene family)
- RAB8B (RAB8B, member RAS oncogene family)

Further genes annotated to more specific terms (46):
- A0A5F7Z919
- A0A5F8AH81
- A0A5F8AMA2
- A0A5F8ASX1
- AP3B1 (adaptor related protein complex 3 subunit beta 1)
- ARL8B (ADP ribosylation factor like GTPase 8B)
- AZGP1 (alpha-2-glycoprotein 1, zinc-binding)
- B2M (beta-2-microglobulin)
- CALR (calreticulin)
- CD1A (CD1a molecule)
- CD1B (CD1b molecule)
- CD1C (CD1c molecule)
- CD1D (CD1d molecule)
- CD1E (CD1e molecule)
- CLEC4A (C-type lectin domain family 4 member A)
- CTSE (cathepsin E)
- CTSS (cathepsin S)
- ERAP1 (endoplasmic reticulum aminopeptidase 1)
- ERAP2 (endoplasmic reticulum aminopeptidase 2)
- F7DKI0
- FCER2 (Fc epsilon receptor II)
- FCGR3 (Fc gamma receptor III)
- H9H2Y6
- H9H333
- IDE (insulin degrading enzyme)
- IFI30 (IFI30 lysosomal thiol reductase)
- LGMN (legumain)
- LNPEP (leucyl and cystinyl aminopeptidase)
- LOC106998081 (UL-16 binding protein 5)
- LOC114670534 (immunoglobulin lambda-like polypeptide 1)
- LOC694076 (UL16-binding protein 6)
- LOC694135 (UL16-binding protein 3)
- LOC694341 (UL16-binding protein 1)
- LOC694466 (UL16-binding protein 2)
- LOC694600 (UL16-binding protein 2)
- LOC720132
- MAMU-F (major histocompatibility complex, class I, F)
- MARCHF1 (membrane associated ring-CH-type finger 1)
- MARCHF8 (membrane associated ring-CH-type finger 8)
- MFSD6 (major facilitator superfamily domain containing 6)
- MR1 (major histocompatibility complex, class I-related)
- PIKFYVE (phosphoinositide kinase, FYVE-type zinc finger containing)
- PSMB8 (proteasome 20S subunit beta 8)
- TAP2 (transporter 2, ATP binding cassette subfamily B member)
- TAPBP (TAP binding protein)
- TAPBPL (TAP binding protein like)

GO term: antigen processing and presentation
The process in which an antigen-presenting cell expresses antigen (peptide or lipid) on its cell surface in association with an MHC protein complex.
Identifier: GO:0019882
Synonyms: antigen presentation; antigen processing
Parent terms: is a immune system process
Child terms with annotated genes: B cell antigen processing and presentation (1); dendritic cell antigen processing and presentation (3); antigen processing and presentation via MHC class Ib (27); antigen processing and presentation of peptide or polysaccharide antigen via MHC class II (20); antigen processing and presentation of endogenous antigen (34); antigen processing and presentation of exogenous antigen (27); antigen processing and presentation of peptide antigen (52)
